# carbon dioxide avoidance variant

Organism: Caenorhabditis elegans
Source: WormBase phenotype annotations

Variations in the characteristic movement away from specific CO2 levels compared to control. C. elegans avoids high levels of CO2.

Genes whose perturbation gives this phenotype (27):
- egl-9 (Hypoxia-inducible factor prolyl hydroxylase): (allele) WBPaper00031935
- che-10 (Rootletin): (allele) WBPaper00031936
- osm-3 (Osmotic avoidance abnormal protein 3): (allele) WBPaper00031936; (allele) WBPaper00045598
- F55C10.8 (ncRNA): (allele) WBPaper00031936
- sbt-1 (Neuroendocrine protein 7B2): (allele) WBPaper00053388
- daf-7 (Dauer larva development regulatory growth factor daf-7): (allele) WBPaper00031936
- cnb-1 (EF-hand domain-containing protein;Protein phosphatase 2B regulatory subunit cnb-1): (allele) WBPaper00031936
- daf-4 (Cell surface receptor daf-4;Serine/threonine-protein kinase receptor;receptor protein serine/threonine kinase): (allele) WBPaper00031936
- tax-6 (Serine/threonine-protein phosphatase 2B catalytic subunit): (allele) WBPaper00031936
- C05D2.11 (ncRNA): (allele) WBPaper00031936
- daf-11 (Receptor-type guanylate cyclase daf-11;guanylate cyclase): (allele) WBPaper00031936
- num-1 (Numb-related protein 1;PID domain-containing protein): (allele) WBPaper00053388
- egl-46 (Transcription factor egl-46): (allele) WBPaper00045993
- pdk-1 (3-phosphoinositide-dependent protein kinase 1): (allele) WBPaper00031935
- daf-19 (RFX-like transcription factor daf-19): (allele) WBPaper00031936
- daf-1 (Cell surface receptor daf-1): (allele) WBPaper00031936
- gcy-9 (Receptor-type guanylate cyclase gcy-9): (allele) WBPaper00037908
- tax-4 (Cyclic nucleotide-gated channel): (allele) WBPaper00031935; (allele) WBPaper00031936
- mir-254 (pre-microRNA mir-254): (allele) WBPaper00037908
- ets-5 (ETS domain-containing protein;ETS domain-containing transcription factor ets-5): (allele) WBPaper00040214
- tax-2 (Cyclic nucleotide-binding domain-containing protein): (allele) WBPaper00031935; (allele) WBPaper00031936
- nhr-49 (NR LBD domain-containing protein;Nuclear hormone receptor family member nhr-49): (allele) WBPaper00031936
- rgs-3 (RGS domain-containing protein;Regulator of G-protein signaling rgs-3): (allele) WBPaper00031936
- heri-1 (Chromo domain-containing protein): (allele) WBPaper00031936
- akt-1 (Serine/threonine-protein kinase akt-1): (allele) WBPaper00031935
- daf-2 (Insulin-like receptor subunit beta;Protein kinase domain-containing protein;receptor protein-tyrosine kinase): (allele) WBPaper00031935; (allele) WBPaper00031936
- npr-1 (Neuropeptide receptor npr-1): (allele) WBPaper00031935

Identifier: WBPhenotype:0001765
Parent terms: is a carbon dioxide response variant
